microRNA set: RNF115
Species: Homo sapiens
Database: miEAA, miRTarBase mature

microRNAs (113):
hsa-let-7b-5p, hsa-miR-106a-5p, hsa-miR-106b-5p, hsa-miR-1227-3p, hsa-miR-1247-3p, hsa-miR-1306-5p, hsa-miR-1323, hsa-miR-150-5p, hsa-miR-17-5p, hsa-miR-1827, hsa-miR-186-3p, hsa-miR-193b-3p, hsa-miR-199a-5p, hsa-miR-199b-5p, hsa-miR-20a-5p, hsa-miR-20b-3p, hsa-miR-20b-5p, hsa-miR-223-5p, hsa-miR-25-5p, hsa-miR-302a-3p, hsa-miR-302b-3p, hsa-miR-302c-3p, hsa-miR-302d-3p, hsa-miR-302e, hsa-miR-3135a,
hsa-miR-3137, hsa-miR-323b-5p, hsa-miR-3613-3p, hsa-miR-3667-3p, hsa-miR-3672, hsa-miR-3674, hsa-miR-371a-5p, hsa-miR-371b-5p, hsa-miR-372-3p, hsa-miR-372-5p, hsa-miR-373-3p, hsa-miR-373-5p, hsa-miR-376a-2-5p, hsa-miR-3935, hsa-miR-3937, hsa-miR-3974, hsa-miR-410-5p, hsa-miR-4252, hsa-miR-4302, hsa-miR-4433a-3p, hsa-miR-4457, hsa-miR-4486, hsa-miR-4637, hsa-miR-4649-5p, hsa-miR-4731-5p,
hsa-miR-4768-3p, hsa-miR-4772-3p, hsa-miR-4786-5p, hsa-miR-4793-3p, hsa-miR-484, hsa-miR-494-3p, hsa-miR-494-5p, hsa-miR-5002-5p, hsa-miR-500b-3p, hsa-miR-508-5p, hsa-miR-512-3p, hsa-miR-5186, hsa-miR-5193, hsa-miR-519d-3p, hsa-miR-520a-3p, hsa-miR-520b-3p, hsa-miR-520c-3p, hsa-miR-520d-3p, hsa-miR-520e-3p, hsa-miR-520g-3p, hsa-miR-520h, hsa-miR-526b-3p, hsa-miR-548aa, hsa-miR-548ap-3p, hsa-miR-548o-3p,
hsa-miR-548t-3p, hsa-miR-5586-3p, hsa-miR-5589-5p, hsa-miR-5692a, hsa-miR-616-5p, hsa-miR-624-3p, hsa-miR-640, hsa-miR-6501-3p, hsa-miR-6502-3p, hsa-miR-6512-3p, hsa-miR-659-3p, hsa-miR-660-3p, hsa-miR-661, hsa-miR-6720-5p, hsa-miR-6729-5p, hsa-miR-6734-3p, hsa-miR-6736-3p, hsa-miR-6749-3p, hsa-miR-6755-5p, hsa-miR-6784-3p, hsa-miR-6787-3p, hsa-miR-6793-3p, hsa-miR-6807-5p, hsa-miR-6808-5p, hsa-miR-6841-5p,
hsa-miR-6849-3p, hsa-miR-6862-3p, hsa-miR-6864-3p, hsa-miR-6888-5p, hsa-miR-6890-3p, hsa-miR-6893-5p, hsa-miR-7109-3p, hsa-miR-766-3p, hsa-miR-769-5p, hsa-miR-7703, hsa-miR-93-5p, hsa-miR-939-3p, hsa-miR-940
